Organism: Mus musculus
Source: MSigDB 2026.2.Mm, Mammalian Phenotype Ontology

Members (8):
Cxcr5, Cxcl13, Map3k14, Tnf, Ltb, Ltbr, Ighm, Tnfrsf1a

Gene set: MP_ABSENT_FOLLICULAR_DENDRITIC_CELLS
absence of cells with extensive dendritic processes found in the B cell areas (primary follicles and germinal centers) of lymphoid tissue; follicular dendritic cells have Fc receptors and C3b receptors, and hold antigen in the form of immune complexes on their surfaces for long periods and can present antigen to B cells during an immune response
Exact source: MP:0008201
